GO term: muscle filament sliding
Species: Xenopus tropicalis
Database: Gene Ontology annotations
Description: The sliding of actin thin filaments and myosin thick filaments past each other in muscle contraction. This involves a process of interaction of myosin located on a thick filament with actin located on a thin filament. During this process ATP is split and forces are generated.
Identifier: GO:0030049
Parent terms: is a actin-myosin filament sliding; part of muscle contraction
Aspect: biological process
Evidence codes: IBA biological aspect of ancestor

Genes annotated directly (1):
- LOC100485637 (myosin-7): involved in, IBA
